Organism: Drosophila melanogaster
Source: Alliance of Genome Resources curated wild-type expression

Genes expressed here (5):
- Mco1 (Multicopper oxidase 1): (adult stage, immunohistochemistry) PMID:22847425
- ttk (tramtrack): (adult stage, immunohistochemistry) PMID:29276156; (adult stage, immunohistochemistry) PMID:26293304
- bbg (big bang): (adult stage, immunohistochemistry) PMID:23378635
- BHD (Birt-Hogg-Dube): (adult stage, in situ reporter) PMID:23799055
- Ret (Ret oncogene): (adult stage, immunohistochemistry) PMID:28899900

Further genes annotated to more specific terms (65):
- AstA (Allatostatin A)
- betaTry (betaTrypsin)
- Bsg (Basigin)
- bun (bunched)
- Burs (Bursicon)
- CCHa1 (CCHamide-1)
- CCHa2 (CCHamide-2)
- ct (cut)
- da (daughterless)
- Delta (delta)
- Dh31 (Diuretic hormone 31)
- Dh44-R2 (Diuretic hormone 44 receptor 2)
- dind (diamond)
- Dref (DNA replication-related element factor)
- dsx (doublesex)
- E(spl)mbeta-HLH (Enhancer of split mbeta, helix-loop-helix)
- ebd1 (earthbound 1)
- Egfr (Epidermal growth factor receptor)
- EMC1 (ER membrane protein complex subunit 1)
- EMC3 (ER membrane protein complex subunit 3)
- esg (escargot)
- Fmr1 (Fragile X messenger ribonucleoprotein 1)
- GATAe (GATAe)
- H (Hairless)
- Hey (Hairy/E(spl)-related with YRPW motif)
- InR (Insulin-like receptor)
- klu (klumpfuss)
- Krn (Keren)
- lab (labial)
- lambdaTry (lambdaTry)
- lin-28 (lin-28)
- Lkr (Leucokinin receptor)
- lncRNA:CR46040 (long non-coding RNA:CR46040)
- mew (multiple edematous wings)
- mex1 (midgut expression 1)
- mir-8 (mir-8 stem loop)
- mir-ban (bantam)
- mira (miranda)
- msl-2 (male-specific lethal 2)
- Mvl (Malvolio)
- Myo31DF (Myosin 31DF)
- mys (myospheroid)
- Nhe2 (Na[+]/H[+] hydrogen exchanger 2)
- NPF (neuropeptide F)
- p38b (p38b MAP kinase)
- per (period)
- PGRP-LB (Peptidoglycan recognition protein LB)
- Phb1 (Prohibitin 1)
- Phb2 (Prohibitin 2)
- pros (prospero)
- Pvf2 (PDGF- and VEGF-related factor 2)
- Pvr (PDGF- and VEGF-receptor related)
- rl (rolled)
- SLC5A11 (Sodium/solute co-transporter-like 5A11)
- Sox21a (Sox21a)
- spi (spitz)
- Stat92E (Signal-transducer and activator of transcription protein at 92E)
- Su(H) (Suppressor of Hairless)
- Sxl (Sex lethal)
- Tk (Tachykinin)
- Tsp2A (Tetraspanin 2A)
- upd1 (unpaired 1)
- Vha100-2 (Vacuolar H[+] ATPase 100kD subunit 2)
- wg (wingless)
- zfh2 (Zn finger homeodomain 2)

Structure: adult midgut epithelium
Epithelial monolayer of endodermal origin, which lines the adult midgut and which is overlain by the peritrophic membrane.
Identifier: FBbt:00007026
Parent terms: is a midgut epithelium; part of adult midgut
Child terms with annotated genes: adult posterior midgut epithelium (24); intestinal stem cell (35); adult anterior midgut epithelium (1); adult midgut epithelial cell (33); enteroblast (32)
